Organism: Homo sapiens
Source: ChEA3 tissue library, circulatory
Content: genes co-expressed with the factor in samples of this tissue

Co-expressed genes (300):
ZHX2 GATA6 ZFHX4 VANGL2 C3 TEAD1 PTPN21 SLAIN2 CUX1 TPM1 KLF7 PDC ZFP28 GLIS3 ZNF532 LAMA2 SEC24D PPP3CB YTHDF3 PEAK1 TMTC2 CRTC3 MAML2 TNS1 SSH1
DPY19L3 LGR4 PTGIS VPS37A ATXN2 TNS3 ZNF275 AP3S2 SIK3 MN1 ZKSCAN8 MAP4K3 TMEM131 ST3GAL1 GPRC5B TSHZ3 PALLD PBX1 MAP4 COL16A1 FAM8A1 ATP13A3 PLCL1 ROBO1 IL17RD
MCC NCOA7 EXOC6B PAPPA CDK14 FRS2 COL4A4 PLPP1 NFIX FSTL1 B4GALT1 C1QTNF1 GXYLT2 NEXN PARM1 TGFB2 L3HYPDH SH3RF2 FBXW8 TRANK1 ATOH8 PCDHGA3 CAP2 RP11-29H23.5 BMPR1A
PRKAB2 YAP1 SAMTOR GATA4 PKNOX2 TCTN1 AMMECR1 BCL9L ATP2C1 HEG1 LMLN ZCCHC24 UTP14C DCAF10 KANSL3 DLC1 TAB2 GABRE PDE8A PACS1 RAB9B NAV1 KSR1 RGPD6 ARNT
LHFPL6 PLAGL1 CACNG8 SH3PXD2A SPEG NHS AFF4 ZNF528 PCDHGB2 KAT6B FAM168A KIAA1755 GSK3B DYM MTND2P26 PICALM SNX33 ENAH CFH SCMH1 RBPMS ABCA9 ITM2B RP11-589M4.4 MTND1P36
AGL ATXN1 SETD5 BICRAL PPIEL CACNG7 BACE1 GPR135 VWA8 RERE SIDT2 GSE1 SOS1 ATP2A2 KIAA1614 KDM6A HIVEP2 DPYSL3 ARHGAP42 DACT3 CRMP1 MYOCD PER3 FILIP1L TUBE1
KLHL5 TEAD3 ARHGEF40 MED13L DNAJC10 EVI5 AFAP1 NPIPA1 KLC1 BMI1 DENND2B IL1R1 COL4A3 CD200 ALDH1L2 C6orf89 SLC25A36 PCDHGB5 RASAL2 TPTEP1 SYNPO FOXJ2 RP11-48O20.5 SUPT20H MAP2K4
PRDM2 FER TRIQK PID1 TNKS HECTD2 SUSD6 PIAS1 EFNB3 CH25H RP11-537E18.1 TAB3 MON2 USP32P1 EBF3 RP13-210D15.8 CDH2 FKTN DENND5A PTCD2 WNK1 METTL24 DCTN4 SHOX2 C1S
IL6ST ANTXR1 GPHN NEK1 GLI2 MICU3 ZNF827 PARVA RP11-174O3.3 DNAJC22 DTWD2 KDM4C ABCA8 TMEM39A RP11-385D13.1 NIPAL1 ABCA6 ABCC5 NPAS4 GOLGA8N GPATCH8 PDLIM5 TASOR2 CREB3L2 CYBRD1
ADD3 SLCO3A1 AC138969.4 MSRB3 AGFG1 ZHX1 CCSER2 TOM1L2 CREBBP PKDREJ MRTFA SEC24B ZSCAN30 TRAK2 SECISBP2L ZMYND11 PJA2 RFTN1 SIK2 BNC2 WNK4 ATG2B GATAD1 MBTPS2 FNDC5
RNF111 ABAT HECTD4 AKR1C1 AEBP1 RP11-415I12.2 CSDC2 PURA UST AC141586.5 AOPEP BMPER TTBK2 GFPT2 NF1 FBXO25 KCNJ8 NT5C2 CYB5R2 HAND2 VLDLR MACROH2A2 SNX30 RTL3 ANK1
COL1A1 RB1 SLC41A1 RCOR3 FAM120B TBX20 CTBS FCRL6 ARMH3 PRKG1 FAM13B RAB31 AP4E1 SKI ZNF25 ZNF12 CNOT6LP1 PPP1R12B ZMIZ1 RAB30 PDLIM3 ASTN1 TMEM87B EPB41L2 TAPT1

Transcription factor: ZFPM2 (zinc finger protein, FOG family member 2)
